Organism: Mus musculus
Source: Enrichr library MGI Mammalian Phenotype 2017
Set type: genes associated with a phenotype

Genes (15):
- Asic1 (acid-sensing ion channel 1)
- Avpr1a (arginine vasopressin receptor 1A)
- Cacna1b (calcium channel, voltage-dependent, N type, alpha 1B subunit)
- Ccl3 (C-C motif chemokine ligand 3)
- Ccr5 (C-C motif chemokine receptor 5)
- Dgkb (diacylglycerol kinase, beta)
- Gabbr2 (gamma-aminobutyric acid type B receptor subunit 2)
- Gria1 (glutamate receptor, ionotropic, AMPA1 (alpha 1))
- Homer1 (homer scaffolding protein 1)
- Idua (iduronidase, alpha-L)
- Ntan1 (N-terminal Asn amidase)
- Rasgrf1 (RAS protein-specific guanine nucleotide-releasing factor 1)
- Shank1 (SH3 and multiple ankyrin repeat domains 1)
- Srr (serine racemase)
- Tnf (tumor necrosis factor)

Gene list: MP:0008432 abnormal long term spatial reference memory
